transposable element transposition: increased (chromium(6+))
Saccharomyces cerevisiae S288C, Saccharomyces Genome Database phenotype annotations

Parent terms: is a transposable element transposition: increased

Genes whose perturbation gives this phenotype (1):
- YAP1 (DNA-binding transcription factor YAP1): null, classical genetics, significant increase in Ty1 mobility PMID:20401468
